Disease: PSAT deficiency
Species: Drosophila melanogaster
Database: Alliance of Genome Resources disease annotations
Description: A serine deficiency that has material basis in deficiency of phosphoserine aminotransferase and is characterized by low concentartions of serine and flycine in plasma and cerebrospinal fluid.
Identifier: DOID:0050723
Synonyms: phosphoserine aminotransferase deficiency; PSATD
Parent terms: is a serine deficiency; is a microcephaly; is a visual epilepsy; is a Psychomotor Disorders
Evidence codes: IEA electronic annotation

Associated genes (1):
- CG11899 (uncharacterized protein): implicated via orthology, IEA based on PSAT1 (Hsa), SER1 (Sce)
